Organism: Homo sapiens
Source: Enrichr library CellMarker 2024
Set type: marker genes of a cell type
Resource: http://bio-bigdata.hrbmu.edu.cn/CellMarker/

Genes (23):
CD44, CD55, CD59, CD9, CDH5, ICAM1, ITGA1, ITGB1, KLF4, MCAM, MME, MYC, NANOG, NGFR, NT5E, PDGFRB, PECAM1, POU5F1, PTPRC, SOX2, TFRC, THY1, VCAM1

Gene list: Adipose-derived Stem Cell Adipose Tissue Human
